# NONHSAG022280

Organism: Homo sapiens
Source: miEAA, NPInter precursor

microRNAs (2):
hsa-mir-30c-1, hsa-mir-206
